# regulation of lymphocyte chemotaxis

Organism: Homo sapiens
Source: Gene Ontology annotations
Aspect: biological process
Evidence codes: IEA electronic annotation; ISS sequence or structural similarity

Any process that modulates the frequency, rate or extent of lymphocyte chemotaxis.

Genes annotated directly (1):
- SLC8B1 (solute carrier family 8 member B1): involved in, ISS; IEA

Further genes annotated to more specific terms (21):
- XCL1 (X-C motif chemokine ligand 1)
- ADAM10 (ADAM metallopeptidase domain 10)
- NEDD9 (neural precursor cell expressed, developmentally down-regulated 9)
- CXCL10 (C-X-C motif chemokine ligand 10)
- STK39 (serine/threonine kinase 39)
- WNT5A (Wnt family member 5A)
- PADI2 (peptidyl arginine deiminase 2)
- CCL21 (C-C motif chemokine ligand 21)
- CXCL13 (C-X-C motif chemokine ligand 13)
- WNK1 (WNK lysine deficient protein kinase 1)
- CCL2 (C-C motif chemokine ligand 2)
- PTK2B (protein tyrosine kinase 2 beta)
- CCL3 (C-C motif chemokine ligand 3)
- S100A7 (S100 calcium binding protein A7)
- KLRK1 (killer cell lectin like receptor K1)
- CCL5 (C-C motif chemokine ligand 5)
- CCL7 (C-C motif chemokine ligand 7)
- ADAM17 (ADAM metallopeptidase domain 17)
- CCR2 (C-C motif chemokine receptor 2)
- CCL4 (C-C motif chemokine ligand 4)
- OXSR1 (oxidative stress responsive kinase 1)

Identifier: GO:1901623
Parent terms: is a regulation of leukocyte chemotaxis; is a regulation of lymphocyte migration
Regulates: regulates lymphocyte chemotaxis
Child terms with annotated genes: regulation of T cell chemotaxis (13); positive regulation of lymphocyte chemotaxis (17); negative regulation of lymphocyte chemotaxis (3); regulation of natural killer cell chemotaxis (7); regulation of B cell chemotaxis (2)
